Organism: Homo sapiens
Source: Enrichr library Rare Diseases GeneRIF ARCHS4 Predictions
Set type: genes associated with a disease
Resource: https://www.ncbi.nlm.nih.gov/gene/about-generif

Genes (200):
ABCA5 ABHD17AP1 AC008132.13 AC010980.2 ACACB ACSL6 ACY3 AFAP1 AFG1L AK5 ALDH2 ANK2 ANKRD62P1 AOC3 APBA1 AQP7 ARHGAP21 ARHGEF25 ASIC4 ASPA ASPNAT ATP2B3 ATP6V1E2 ATP9A AZIN2
B3GAT1 BACE1 BCL7B BMPR2 BOP1 BORCS8 BSN BTNL9 C14orf180 CACNA1B CACNA2D1 CADM2 CADM3 CADPS CALM1 CAMK2N1 CCDC85A CD300LG CELF4 CEP126 CHD5 CHRDL1 CIDEA CIDEC CLIP3
CLMP CNTN1 CPE CREG2 CRYBA2 CTIF CTXN3 DDR2 DIP2C DKK3 DNAJC6 DPP6 DYNC1I1 ECM2 EHD2 EPAS1 EPB41L3 ERO1A FABP4 FHL1 FLRT2 FMN2 FRMD4A FRRS1L GABRA4
GABRA5 GNAO1 GPD1 GPM6B GPN2 GPR26 GPRASP1 HLA-V IDS IRAG1 JAZF1 JCAD KCNC4 KCNIP2 KCNIP3 KCNMA1 KCNN3 KCNS2 KLHL3 KSR2 LEP LIPE LONRF2 LPL LSAMP
MAP1A MAPK8IP2 MAPT MARCHF4 MBD5 MGLL MRAS MROH7 MTO1 NAV3 NDFIP1 NDRG4 NFASC NPTN NRSN2 NRXN1 NSG2 NUPR1 OLFM2 OPTN PCOLCE2 PDE8B PDZD2 PEAK1 PEX5L
PHLDB1 PINK1 PLEKHG5 PLGRKT PLIN1 PLIN4 PNMA8B PNPLA2 PPP1R1A PRKCE RAB3C RAB40B RAB6B RASA4 RBMS3 RCAN2 RETSAT RGR RIMBP2 RP11-215A19.2 RP11-295P9.13 RTN4 RUNDC3A SASH1 SCAMP5
SCARB2 SCD5 SCN2A SCN2B SCN3B SEMA3G SEPTIN3 SERINC1 SGIP1 SIK2 SLC18A2 SLC41A3 SLC7A14 SLC8A2 SLITRK5 SLU7 SMIM10L2B SMIM2 SNAI2 SNAP91 SORBS1 SPATA7 SPTBN4 ST6GALNAC6 STXBP1
SV2C SYNGR3 SYNJ1 SYP SYT1 SYT11 SYTL4 TACC1 TH TLN2 TMOD2 TNS1 TPTE2P2 TRARG1 TRHDE TRIM3 TSPAN7 TTC7B TTLL7 TUBGCP3 UNC80 ZCCHC24 ZHX3 ZNF585B ZNF707

Gene set: Rumination disorder
